Organism: Homo sapiens
Source: Harmonizome dataset HMDB Metabolites of Enzymes
Set type: metabolite
Association: protein-metabolite associations by manual literature curation
Measurement: association by literature curation

Genes (34):
APOA1 APOA4 APOA5 APOB APOC3 APOE CD36 CEL CES1 CETP CPT1A CPT1B CPT2 DGAT1 DGAT2 LIPA LIPC LIPE LIPF LIPG LPL MGLL MOGAT1 MOGAT2 MOGAT3
MTTP P4HB PLB1 PNLIP PNLIPRP1 PNLIPRP2 PNPLA3 PNPLA4 SLC27A1

Gene set: TG(18:4(6Z,9Z,12Z,15Z)/20:0/20:5(5Z,8Z,11Z,14Z,17Z))
Link: http://www.hmdb.ca/metabolites/HMDB55383
